Gene set: Cyclopentolate
Species: Homo sapiens
Database: Harmonizome dataset HMDB Metabolites of Enzymes
Description: A carboxylic ester resulting from the formal condensation of (1-hydroxycyclopentyl)(phenyl)acetic acid with N,N-dimethylethanolamine. A tertiary amine antimuscarinic with actions similar to atropine, it is used as its hydrochloride salt to produce mydriasis (excessive dilation of the pupil) and cycloplegia (paralysis of the ciliary muscle of the eye) for opthalmic diagnostic procedures. It acts more quickly than atropine and has a shorter duration of action. (Chemical Entities of Biological Interest Ontology, CHEBI_4024)
Link: http://www.hmdb.ca/metabolites/HMDB15114
Set type: metabolite
Association: protein-metabolite associations by manual literature curation
Measurement: association by literature curation

Genes (2):
- CHRM1 (cholinergic receptor muscarinic 1)
- BCHE (butyrylcholinesterase)
